# MAPK activated protein kinases (MAPKAPK)

Organism: Homo sapiens
Source: HGNC gene groups

References: PMID:21372320.

Members (11):
MAPKAPK2, MAPKAPK3, MAPKAPK5, MKNK1, MKNK2, RPS6KA1, RPS6KA2, RPS6KA3, RPS6KA4, RPS6KA5, RPS6KA6

Identifier: HGNC group 1156
Parent terms: subgroup of Mitogen-activated protein kinase cascade
